Disease: epilepsy, familial temporal lobe, 1
Species: Homo sapiens
Database: GenCC gene-disease validity submissions
Identifier: MONDO:0700090

Genes (1):
- LGI1 (leucine rich glioma inactivated 1): strong (autosomal dominant, Labcorp Genetics (formerly Invitae)) PMID:15009222 PMID:18711109
